GO term: 5'-hydroxyl dinucleotide hydrolase activity
Species: Nakaseomyces glabratus CBS 138
Database: Gene Ontology annotations
Description: Catalysis of the hydrolysis of phosphodiester bonds in 5'OH-RNA according to the reaction 5'OH-NpN-RNA + H20 = 5'OH-NpN + 5'P-RNA, where NpN represents a dinucleotide.
Identifier: GO:0140432
Parent terms: is a RNA exonuclease activity
Aspect: molecular function
Evidence codes: IEA electronic annotation

Genes annotated directly (1):
- CAGL0C01925g: enables, IEA
